# Oocyte meiosis

Organism: Homo sapiens
Source: miEAA, miRPathDB KEGG mature

microRNAs (52):
- hsa-miR-92a-1-5p
- hsa-miR-33a-3p
- hsa-miR-4713-3p
- hsa-miR-885-5p
- hsa-miR-340-5p
- hsa-miR-5590-5p
- hsa-miR-466
- hsa-miR-1911-5p
- hsa-miR-15a-5p
- hsa-miR-302a-5p
- hsa-let-7b-5p
- hsa-miR-193b-3p
- hsa-miR-550a-3p
- hsa-miR-196a-5p
- hsa-miR-4777-5p
- hsa-miR-187-3p
- hsa-miR-488-5p
- hsa-miR-624-5p
- hsa-miR-100-5p
- hsa-miR-16-5p
- hsa-miR-30a-5p
- hsa-miR-6505-5p
- hsa-miR-15b-5p
- hsa-miR-3616-3p
- hsa-miR-638
- hsa-miR-195-5p
- hsa-miR-223-3p
- hsa-miR-9-3p
- hsa-miR-3148
- hsa-miR-601
- hsa-miR-4539
- hsa-let-7e-5p
- hsa-miR-497-5p
- hsa-miR-185-5p
- hsa-miR-619-3p
- hsa-miR-193a-3p
- hsa-miR-29a-3p
- hsa-miR-10a-3p
- hsa-miR-26a-5p
- hsa-miR-10b-3p
- hsa-miR-424-5p
- hsa-miR-34a-5p
- hsa-miR-494-3p
- hsa-miR-493-3p
- hsa-miR-6786-3p
- hsa-miR-196b-5p
- hsa-miR-1276
- hsa-miR-144-5p
- hsa-miR-4508
- hsa-miR-143-3p
- hsa-miR-3977
- hsa-miR-598-3p
